microRNA: cfa-miR-382
Species: Canis lupus familiaris
Database: miRDB v6.0
Method: targets predicted by MirTarget, scored from 50 to 100; a score above 80 is most likely real

Predicted targets, score 80 to 90 (32):
ACSL6, AHCYL1, ATP6V1A, C1GALT1C1, CEP97, DENND10, ERCC6, FUBP1, GPATCH2L, HELQ, KCNQ3, LACTB2, LURAP1L, NOVA1, OTOGL, PAFAH2, PFDN4, PIK3CA, PSMD10, PTPN4, RAPGEF4, SAE1, SGCB, SHQ1, SLBP,
SNX6, TREML1, TRH, XPNPEP3, ZNF148, ZNF281, ZNF660

Predicted targets, score 90 to 100 (11):
BRDT BTRC CDH9 GORAB KLHL29 LOC490151 NFYB RO60 ROS1 SPRED1 TMEM33

Transcript models since retired from RefSeq, score 80 or more (69):
- XM_005615681
- XM_005617772
- XM_005618312
- XM_005621881
- XM_005621883
- XM_005621886
- XM_005621887
- XM_005621889
- XM_005622275
- XM_005628337
- XM_005628338
- XM_005629184
- XM_005629185
- XM_005629186
- XM_005629187
- XM_005629188
- XM_005629189
- XM_005629190
- XM_005629191
- XM_005631906
- XM_005632125
- XM_005635189
- XM_005637483
- XM_005639587
- XM_005640317
- XM_014106856
- XM_014108931
- XM_014108932
- XM_014108933
- XM_014108934
- XM_014108935
- XM_014108936
- XM_014109528
- XM_014110043
- XM_014110079
- XM_014110437
- XM_014110686
- XM_014110688
- XM_014110689
- XM_014110766
- XM_014110767
- XM_014110768
- XM_014110769
- XM_014110770
- XM_014112655
- XM_014112656
- XM_014112657
- XM_014112832
- XM_014117705
- XM_014119526
- XM_014119527
- XM_014119528
- XM_014119673
- XM_014119674
- XM_014119676
- XM_014119677
- XM_014119679
- XM_014121426
- XM_014121577
- XM_014121578
- XM_534289
- XM_537186
- XM_539700
- XM_541002
- XM_543050
- XM_543764
- XM_545140
- XM_547272
- XM_856322
